succinic acid
Homo sapiens, DSigDB

Evidence: text mining of abstracts

Genes named with it (64):
- ABAT (4-aminobutyrate aminotransferase): PMID 23435575, 23148892, 24395782, 23064337, 23447388, 20695849
- ABCA1 (ATP binding cassette subfamily A member 1): PMID 23299931, 21472216, 21472216, 20435408, 19714450
- ACO1 (aconitase 1): PMID 20540954, 21636575, 24971531, 21123035, 21841001, 22695802
- ALB (albumin): PMID 21736521, 24902769, 21384817, 20600801, 22993954, 21396193
- APRT (adenine phosphoribosyltransferase): PMID 20693687, 22426779, 24312232, 23483923, 23723300, 22829922
- ATP1B1 (ATPase Na+/K+ transporting subunit beta 1): PMID 22372795, 21930243, 22770799, 23584967, 21337029, 23974030
- ATP8A2 (ATPase phospholipid transporting 8A2): PMID 21637000, 20533897, 20128602, 24701836, 20369600, 23747698
- BBS9 (Bardet-Biedl syndrome 9): PMID 24282142, 19749029, 24198668, 23625266, 21669924
- BCL2 (BCL2 apoptosis regulator): PMID 20150614, 22931245, 20566649, 21245099, 22056287, 20654738
- CASP3 (caspase 3): PMID 24494565, 23104692, 23142325, 24142346, 20654738, 23777606
- CBX8 (chromobox 8): PMID 22386562, 22386562, 23272231, 21321264, 24530478
- CDT1 (chromatin licensing and DNA replication factor 1): PMID 20420443, 21435362, 21615281, 21615281, 21637946, 22498300
- CFB (complement factor B): PMID 23724013, 24508660, 24044876, 23010216, 23701401, 21083885
- CLEC4D (C-type lectin domain family 4 member D): PMID 20800605, 22677546, 21097588, 21327408, 23886887, 22539024
- CYCS (cytochrome c, somatic): PMID 21503714, 22628017, 24276849, 23867107, 22417492, 22971517
- DDR2 (discoidin domain receptor tyrosine kinase 2): PMID 21862587, 21936806, 21820402, 24831708, 23671714, 21561434
- DECR1 (2,4-dienoyl-CoA reductase 1): PMID 22314517, 23497367, 24831708, 23832568, 23589281, 22138982
- DHDDS (dehydrodolichyl diphosphate synthase subunit): PMID 23593275, 22660779, 20645041, 22212519, 20383024, 24129953
- GCK (glucokinase): PMID 22895848, 22159736, 23712891, 23677529, 20625650
- GLUD1 (glutamate dehydrogenase 1): PMID 24758185, 23645213, 23124768, 21050746, 22261759, 22573324
- GPX1 (glutathione peroxidase 1): PMID 20490464, 21821020, 22056287, 22521486, 20488219, 24839213
- HLA-DMA (major histocompatibility complex, class II, DM alpha): PMID 22965662, 24282142, 24776531, 23625266, 20820093
- HSD17B6 (hydroxysteroid 17-beta dehydrogenase 6): PMID 20331424, 20674615, 21334908, 21393237, 21075928, 24682302
- IDH2 (isocitrate dehydrogenase (NADP(+)) 2): PMID 20854924, 24276621, 23410661, 23410661, 22343896, 22343896
- IKBKG (inhibitor of nuclear factor kappa B kinase regulatory subunit gamma): PMID 20854924, 20854924, 20632369, 20632369, 21257817, 25036498
- IL6 (interleukin 6): PMID 22985554, 21291556, 22000829, 22000829, 24126095, 20807457
- INS (insulin): PMID 21862587, 21265734, 25033564, 20460097, 20022987, 24456163
- JUP (junction plakoglobin): PMID 22924898, 23064337, 23246027, 23447388, 19702858, 24056185
- KIT (KIT proto-oncogene, receptor tyrosine kinase): PMID 24117705, 23550148, 22555179, 23060355, 23743927
- KRT12 (keratin 12): PMID 22588847, 24701837, 22294432, 23376595, 21481254, 24564896
- KRT6B (keratin 6B): PMID 22918793, 22410624, 19672561, 22380946, 25008167, 20846140
- LDHA (lactate dehydrogenase A): PMID 23376444, 21792684, 23832568, 24127066, 24494565, 22016984
- ME3 (malic enzyme 3): PMID 23876414, 24432661, 22330897, 22016984, 21920514, 21327408
- MPO (myeloperoxidase): PMID 23445319, 23369580, 21146631, 23758915, 20709453, 22000829
- MT-CYB (mitochondrially encoded cytochrome b): PMID 22481982, 19624257, 21472216, 19714450, 23766220
- NAPRT (nicotinate phosphoribosyltransferase): PMID 24660633, 22975127, 24409691, 23740313, 24564896
- NDUFA5 (NADH:ubiquinone oxidoreductase subunit A5): PMID 23076181, 20533897, 21910735, 24125798, 24435165, 23691505
- NLK (nemo like kinase): PMID 22343635, 23369580, 21315380, 24350892, 23912115, 20625650
- OPTN (optineurin): PMID 22101843, 21764971, 22160216, 20175986, 23396003, 22790590
- P2RY2 (purinergic receptor P2Y2): PMID 21571530, 22497252, 22729752, 24605602, 24361092, 19882183
- PC (pyruvate carboxylase): PMID 22588847, 21735558, 21681980, 20886007, 23876411, 24660633
- PCK2 (phosphoenolpyruvate carboxykinase 2, mitochondrial): PMID 20886007, 24432661, 24103861, 22260045, 25007579, 21327408
- PHETA1 (PH domain containing endocytic trafficking adaptor 1): PMID 22239100, 20205448, 21732135, 24731830, 21791085, 21791085
- PR@: PMID 24803448, 24737812, 24737815, 20553551, 22913731, 22043846
- PVALB (parvalbumin): PMID 20659785, 22417492, 24395782, 21382478, 24855638, 24418147
- RHO (rhodopsin): PMID 21571530, 22497252, 19882183, 21968165, 24917138, 23322616
- ROS1 (ROS proto-oncogene 1, receptor tyrosine kinase): PMID 21936806, 21820402, 23328116, 24895546, 22437740, 21561434
- SDHAF2 (succinate dehydrogenase complex assembly factor 2): PMID 23043141, 23380393, 23036115, 22985599, 21742608, 21742608
- SDHC (succinate dehydrogenase complex subunit C): PMID 23645213, 22261759, 22573324, 23060355, 21742608, 21742608
- SETD2 (SET domain containing 2, histone lysine methyltransferase): PMID 23550759, 24967971, 24142346, 20705058, 20538354, 24280190
- SLC13A2 (solute carrier family 13 member 2): PMID 21123491, 23833257, 24114175, 24652587, 23566164, 23506872
- SLC13A3 (solute carrier family 13 member 3): PMID 24247155, 24247155, 24114175, 23506872, 23506872, 24808185
- SLC25A16 (solute carrier family 25 member 16): PMID 23973480, 24328289, 22949196, 23768151, 24899527, 23886628
- SLC25A20 (solute carrier family 25 member 20): PMID 23887452, 23821932, 25007515, 23667872, 24319972, 22245028
- SLC7A1 (solute carrier family 7 member 1): PMID 21948830, 21821020, 22100843, 23330573, 23984345, 22947507
- SOD1 (superoxide dismutase 1): PMID 22754009, 22056287, 21745570, 21745570, 22947507, 20211146
- SORD (sorbitol dehydrogenase): PMID 21113488, 23550759, 22698672, 24758185, 21863476, 23039043
- TAS2R62P (taste 2 receptor member 62, pseudogene): PMID 23043141, 24895546, 23039043, 22474332, 22985599, 21098488
- TNF (tumor necrosis factor): PMID 19962291, 19962291, 22829462, 23402191, 20843592
- UCP2 (uncoupling protein 2): PMID 21936806, 20822023, 22814171, 23354121, 20625650
- USO1 (USO1 vesicle transport factor): PMID 20138456, 21938302, 21286650, 20596457, 19913064, 22645311
- VEGFA (vascular endothelial growth factor A): PMID 19882183, 24285580, 22265145, 21357408, 23379999
- WDTC1 (WD and tetratricopeptide repeats 1): PMID 21637000, 21442893, 23739884, 21910735, 21091605, 24057477
- ZNF469 (zinc finger protein 469): PMID 23110477, 22130790, 22564007, 22349051, 22829922, 22829922
